Organism: Homo sapiens
Source: miEAA, GO Annotations indirect mature

microRNAs (210):
hsa-miR-301b-3p, hsa-miR-181a-5p, hsa-miR-4716-5p, hsa-miR-455-5p, hsa-miR-490-5p, hsa-miR-4680-3p, hsa-miR-100-5p, hsa-miR-548ap-3p, hsa-miR-135b-5p, hsa-let-7i-5p, hsa-miR-939-3p, hsa-miR-302c-3p, hsa-miR-4762-3p, hsa-miR-221-3p, hsa-miR-7854-3p, hsa-miR-4699-3p, hsa-miR-7847-3p, hsa-miR-5685, hsa-miR-6783-3p, hsa-miR-6737-5p, hsa-miR-4452, hsa-miR-6733-5p, hsa-miR-20b-5p, hsa-miR-361-3p, hsa-miR-106a-5p,
hsa-miR-3662, hsa-miR-6812-5p, hsa-miR-4263, hsa-miR-3609, hsa-miR-1271-3p, hsa-miR-25-3p, hsa-miR-130b-5p, hsa-miR-153-3p, hsa-miR-1252-3p, hsa-miR-548ac, hsa-miR-92a-3p, hsa-miR-942-5p, hsa-miR-135a-5p, hsa-miR-6893-5p, hsa-miR-526b-5p, hsa-miR-339-5p, hsa-miR-8061, hsa-miR-4651, hsa-miR-1976, hsa-miR-30a-5p, hsa-miR-6747-5p, hsa-miR-4307, hsa-miR-1470, hsa-miR-4772-3p, hsa-miR-145-5p,
hsa-miR-363-3p, hsa-miR-4664-5p, hsa-miR-136-3p, hsa-miR-4441, hsa-miR-548z, hsa-miR-548ah-5p, hsa-miR-6838-5p, hsa-miR-489-3p, hsa-miR-197-3p, hsa-miR-4270, hsa-miR-21-5p, hsa-miR-130a-3p, hsa-miR-4469, hsa-miR-6870-3p, hsa-miR-497-5p, hsa-miR-1306-5p, hsa-miR-125b-1-3p, hsa-miR-548h-3p, hsa-miR-16-5p, hsa-miR-335-5p, hsa-miR-374a-5p, hsa-miR-6736-3p, hsa-miR-452-5p, hsa-miR-548t-3p, hsa-miR-4760-5p,
hsa-miR-6819-5p, hsa-miR-106b-3p, hsa-miR-548bb-3p, hsa-miR-550a-5p, hsa-miR-17-5p, hsa-miR-4528, hsa-miR-3615, hsa-miR-342-5p, hsa-miR-128-3p, hsa-miR-5580-3p, hsa-miR-3908, hsa-miR-5193, hsa-miR-186-5p, hsa-miR-218-5p, hsa-miR-539-5p, hsa-miR-181d-5p, hsa-miR-15b-5p, hsa-miR-26b-5p, hsa-miR-27a-3p, hsa-miR-195-5p, hsa-miR-21-3p, hsa-miR-4667-3p, hsa-miR-302b-5p, hsa-miR-320e, hsa-miR-6749-3p,
hsa-miR-4659a-3p, hsa-miR-93-5p, hsa-miR-192-5p, hsa-miR-92b-3p, hsa-miR-19b-3p, hsa-miR-33a-3p, hsa-miR-302d-5p, hsa-miR-3145-3p, hsa-miR-6800-3p, hsa-miR-186-3p, hsa-miR-6849-3p, hsa-miR-7-5p, hsa-miR-190a-3p, hsa-miR-27b-3p, hsa-miR-505-3p, hsa-miR-6742-3p, hsa-miR-181c-5p, hsa-miR-155-5p, hsa-miR-548d-3p, hsa-miR-3153, hsa-miR-1343-3p, hsa-miR-550a-3-5p, hsa-miR-7155-5p, hsa-miR-181b-5p, hsa-miR-6793-3p,
hsa-miR-212-3p, hsa-miR-20a-5p, hsa-miR-5011-5p, hsa-miR-376a-5p, hsa-miR-106b-5p, hsa-miR-7154-3p, hsa-miR-3162-3p, hsa-miR-4698, hsa-miR-4287, hsa-miR-23a-3p, hsa-miR-765, hsa-miR-526b-3p, hsa-miR-578, hsa-miR-4659b-3p, hsa-miR-892c-3p, hsa-miR-24-3p, hsa-miR-576-5p, hsa-miR-424-5p, hsa-miR-4799-5p, hsa-miR-6852-5p, hsa-miR-15a-5p, hsa-miR-129-5p, hsa-miR-215-5p, hsa-miR-183-5p, hsa-miR-122b-3p,
hsa-miR-3689d, hsa-miR-320a-3p, hsa-miR-450a-1-3p, hsa-miR-6808-5p, hsa-miR-154-3p, hsa-miR-519d-3p, hsa-miR-26a-5p, hsa-miR-766-5p, hsa-miR-3924, hsa-miR-4463, hsa-miR-6894-5p, hsa-miR-4690-3p, hsa-miR-100-3p, hsa-miR-154-5p, hsa-miR-452-3p, hsa-miR-487b-3p, hsa-miR-1277-5p, hsa-miR-124-3p, hsa-miR-5088-3p, hsa-miR-1207-5p, hsa-miR-6875-3p, hsa-miR-6756-5p, hsa-miR-548aa, hsa-miR-4763-3p, hsa-miR-6826-5p,
hsa-miR-516a-3p, hsa-miR-4685-3p, hsa-miR-6739-5p, hsa-miR-6754-5p, hsa-miR-103a-2-5p, hsa-miR-367-3p, hsa-miR-193b-3p, hsa-miR-183-3p, hsa-miR-6766-5p, hsa-miR-148b-3p, hsa-let-7c-3p, hsa-miR-4635, hsa-miR-330-3p, hsa-miR-550b-3p, hsa-miR-6729-3p, hsa-miR-4427, hsa-miR-93-3p, hsa-miR-5187-3p, hsa-miR-19a-3p, hsa-miR-6778-3p, hsa-miR-4693-5p, hsa-miR-608, hsa-miR-7844-5p, hsa-miR-624-3p, hsa-miR-548c-3p,
hsa-miR-6890-3p, hsa-miR-32-5p, hsa-miR-1304-3p, hsa-miR-6083, hsa-miR-6787-3p, hsa-miR-940, hsa-miR-4676-3p, hsa-miR-550b-2-5p, hsa-miR-4284, hsa-miR-6851-5p

microRNA set: positive regulation of ossification (GO:0045778)
